Organism: Homo sapiens
Source: Rat Genome Database disease ontology annotations
Evidence codes: IAGP association of genotype and phenotype; IMP mutant phenotype; ISO sequence orthology

Genes annotated directly (8):
- CYP19A1 (cytochrome P450 family 19 subfamily A member 1): IMP PMID:12050560
- GJA1 (gap junction protein alpha 1): ISO PMID:11900482
- GJB2 (gap junction protein beta 2): ISO PMID:11900482
- MAPK1 (mitogen-activated protein kinase 1): ISO PMID:23698112
- NOS1 (nitric oxide synthase 1): ISO PMID:23766828
- PAX2 (paired box 2): IAGP from ClinVar PMID:20221250
- PTGER2 (prostaglandin E receptor 2): treatment, ISO PMID:27111626
- TGFB1 (transforming growth factor beta 1): treatment, ISO PMID:24066596

Further genes annotated to more specific terms (20):
ACTG2, ADRA1A, BNC2, COL1A1, COL3A1, ELN, EP300, FLNA, FOXF1, HIF1A, HTR2A, MED12, MMP7, NGF, NOS3, OPTN, PTGS2, SIN3A, SOD2, TRRAP

Disease: urethral obstruction
Partial or complete blockage in any part of the URETHRA that can lead to difficulty or inability to empty the URINARY BLADDER. It is characterized by an enlarged, often damaged, bladder with frequent urges to void.
Identifier: DOID:12577
Synonyms: obstruction of urethra; urethral obstructions
Parent terms: is a urinary tract obstruction; is a urethral disease
Child terms with annotated genes: bladder neck obstruction (16); urethral stricture (4); Congenital Lower Urinary Tract Obstruction (1)
